Organism: Sus scrofa
Source: Gene Ontology annotations
Aspect: biological process
Evidence codes: ISS sequence or structural similarity

Genes annotated directly (1):
- MYLK (myosin light chain kinase): involved in, ISS

GO term: positive regulation of vascular associated smooth muscle contraction
Any process that activates or increases the frequency, rate or extent of vascular smooth muscle contraction.
Identifier: GO:1904695
Synonyms: positive regulation of vascular smooth muscle contraction; up regulation of vascular smooth muscle contraction; up-regulation of vascular smooth muscle contraction; upregulation of vascular smooth muscle contraction
Parent terms: is a regulation of vascular associated smooth muscle contraction; is a positive regulation of vasoconstriction; is a positive regulation of smooth muscle contraction
Regulates: positively regulates vascular associated smooth muscle contraction
